Transcription factor: Tbpl1 (TATA box binding protein-like 1)
Organism: Mus musculus
Source: TFLink, small- and large-scale evidence (part 3 of 3)

Targets, continued:
Hs3st2, Chrnb3, Zic3, Atad3a, Rheb, Marveld3, Ankrd16, Tcf7l2, Fryl, Slc27a3, Exoc3l, Abcc12, Tmtc4, Ift70a2, 2010109A12Rik, Cdca8, Osbpl1a, Armc9, Otud3, Adam32, Zfand6, Wdr53, Elovl2, Grip1, Yy2,
Gpx1, Gm15446, Ankrd9, Fbxo43, Mgme1, Gopc, Fkbp8, Cmtm2b, Mybl2, Dock4, Setd6, Zfp160, Rnf103, Ets2, Atp5pf, Rps12, Acsm3, LTO1, Eef1akmt1, Penk, B4gat1, Hspb6, Rnf5, Tmed3, Lrriq4,
Kdm5c, Vmn2r58, Knop1, Clptm1l, Cacna1d, Usp54, Brcc3, Ndufv1, Sstr4, St6galnac2, Lrrc51, Chchd2l2, Slc38a2, Bbc3, Cadps2, Mtbp, Utp20, Ints9, Kif15, Adprm, P2ry14, Rabl6, Snrpd2, Slc4a8, Ercc4,
Ap3s2, Slc9d1, Efcab5, Sypl1, Sertad2, Fam135b, Pnpla2, C1qtnf7, Pcbd2, Neu3, Ino80, Cfap20, Gm10717, Zmym1, Chdh, Tbc1d23, Vps28, Zfp24, Nup210, Cox11, Taf6l, Gmfg, Gstcd, Mia3, Dtx1,
Cfap36, Ubxn11, Zfp560, Mad1l1, Scarb1, Foxk1, Tesk2, Cyp27a1, Ube2u, Rfxank, Nsa2, Lmbrd1, Bola2, Ptpdc1, Proser3, Rpusd3, Orc6, Ms4a5, Fcf1, Chordc1, Tatdn2, Kdm1b, B4galt3, Eif4g3, Lpin2,
Socs2, Sec63, Ipo9, Prrt2, Zfp273, Notch3, Ube3a, Iqcf4, Nsfl1c, Gm49486, Zfp2, Dlgap2, Phactr2, Uba5, Trpc4ap, Pik3c2a, Tsen2, Senp5, Vps51, Prkag1, Ccdc77, Prdx2, Mlxip, Ddx42, Dnajc4,
Pomt1, Ciart, Trrap, Myod1, 4931422A03Rik, Dmrt1, Unc119b, Ier5l, Cpq, Sco1, Cdk4, Kpna4, Cnnm2, Itga8, Mdc1, Pias2, Polr3gl, Vgll1, Mindy2, Hnrnpr, Pde8a, Ssbp2, Hyou1, Maskbp3, Tbcc,
Tcf3, Tuba3a, Pabir2, Or1o11, Vash1, Helq, Atrn, Trpm7, Rpp21, Ric8b, Tmem59, Socs1, Polr2l, Mtfr2, Nol10, Crisp2, Vps35, Med6, Pacsin2, Atraid, Pkd1l3, Matr3, Ash1l, Slc11a2, Lrrc46,
Lipt2, Gnb1l, Rraga, L1cam, Samt3, Nicn1, Ppp4r1, Brwd1, Tmtc3, Stk10, Inava, Psmc6, Ndufs8, Tmem63a, Atf4, Kat7, Gns, Vsig1, Rbm3, Cstf2, Pigl, Rxylt1, Polh, Hsp90ab1, Zdhhc3,
Lrat, Sgcb, Chchd2, Ccdc12, Cbfa2t2, Hps3, Radil, Snapc5, Ociad1, Mid1ip1, Ecd, Nsun6, Resf1, Egf, Etv5, Pard6a, Mta2, Gpatch2l, Fam234b, Cnnm3, Prkn, Cox15, Zfp612, Gm20518, Ntpcr,
Rspry1, Map2k4, Srsf3, Ppp1r12a, Gykl1, Rhbdd2, Lrmda, Irf2bp2, 1700010B08Rik, Tfpi2, Tes, Mink1, Mcee, Slc25a19, Pde10a, Mtmr2, Sars2, Scg5, Sp3, Dele1, Cox18, Hikeshi, Cped1, Mtnd6, Vmn1r212,
Lpar1, Plpp1, Pik3r3, Tra2b, Rmi1, Kctd13, Cdca5, Camkmt, Slc9c1, Nr2c2ap, Pnpla7, 1700025C18Rik, Ncbp1, Ano10, Heatr5a, Tmx1, Clec16a, Tsen34, Alg11, Thoc2l, Uimc1, Mgat4c, Trabd, Trim36, Utp14b,
Zfp963, Map1lc3a, Banf2, Tha1, Mapk8, Bfar, Pdcd7, Vcpip1, Aars1, Dbi, H6pd, Tcfl5, Hira, Fgfr1op2, Tmem126a, Als2cl, Ptch1, Zfp202, Numbl, Cbl, Gcnt2, Slc25a17, Chek2, Ddx49, Slc9a8,
Ace, Ric3, Cxcl16, Chn1, Zfp82, Exosc4, Prdm9, Spag17, Adk, Frzb, Smc6, Dhps, Dmtf1, Nqo2, Mideas, Riok1, Slc4a3, Slc6a15, Fbln7, Hip1, Fam3b, Slc7a6os, Ctu1, Rfc2, Lgalsl,
Rnf24, Mrpl16, Clcn2, Otulinl, Csnk2a2, Gmcl1, Acd, Sirt7, Ficd, Abcb6, Hars1, Ccdc159, Ankra2, Mrpl47, Pbp2, Mtx2, Rb1cc1, Dnajb2, Gm20695, Ltb4r1, Zscan22, Acbd5, Hdac6, Stk31, Cog3,
Tnfrsf12a, Zfp207, Tsc22d4, Atosa, Tial1, Ampd2, Rad51, Igbp1, Dnaaf1, Pip4p1, Cat, Mms22l, Cd2ap, Cnot1, Srsf7, Reps1, Siah1a, Tex22, Cramp1, Dhx29, Clint1, Smim45, Rfc1, Elk3, Tlk2,
Ppp1r35, Cdc42bpa, Rab10, Plb1, Rbbp8, Sppl2c, Gpr176, Arhgap28, 1700029H14Rik, St3gal5, Supt7l, Gsto2, Fpgt, Agrp, Rpgr, Tti2, Trmt1l, Skic8, Dyrk4, Prmt6, Rpl21, Tigd5, Cdk12, Atp6ap1, 2310009B15Rik,
Timmdc1, Supt16, Efcab12, Rbm46, Zfx, Naa38, Ino80d, Sumf2, Asb7, Tmem191, Krit1, Or5k17, Hspa4l, Spink2, Ppp1r14b, Bud23, Ppp1r2, Zfp763, Trnt1, Pcsk1, Hmgxb3, Fktn, Rida, Zfp281, Pik3r4,
Etnk2, Tmem11, Tpk1, Msl3, Alkbh2, Ntrk3, Map7, Wdr19, Mxra7, Zfp112, Cpa6, Cdk5rap1, St13, Slbp, D5Ertd579e, Recql5, AW146154, Mfsd1, Clcn5, Dhx57, Zdhhc12, Mtm1, Casp6, Noc3l, Fbxl13,
Brip1, Cpvl, Nectin3, Incenp, 1700102P08Rik, Rnaseh2a, Med8, Clip1, Mrps7, Pcsk4, Bicd2, Zfp558, Ccdc154, Grn, Tubgcp5, Dhx8, Sys1, Tm9sf5, Spdye4a, Zscan12, Hid1, Jmjd6, Cbr4, Pkm, Tomm7,
Rpl41, Uckl1, 1700013D24Rik, Prdx6, AU040320, Ogfr, Tefm, Ptcd3, 4930544D05Rik, Mapk7, Pom121l12, Nfkbiz, Arhgap23, Cblc, Rsph10b, Slc35d1, Wdfy2, Ttll3, Rpp30, Zbtb8a, Ap1ar, Ppip5k1, Ggnbp1, Pbxip1, Bckdha,
Zfp692, Zic4, Bbs4, Zfp788, Etfb, Tex26, Or4c119, H2bc4, Tmem216, Erp44, Gna12, Clcn3, Haghl, Xrcc4, 1700020N01Rik, Nrip1, Hsf1, Cnot3, Taz, Nr1h3, Gml2, Twf1, Plcd3, Tsnax, Rnf113a2,
Spag6, Taok1, Gna11, Wdr11, Nipsnap3a, Hgd, Stk25, Gtpbp10, Fzd3, Mphosph8, Heatr5b, Plk4, Septin2, Atg9b, Arid5b, Qtrt2, Tipin, Blcap, Txndc17, Slc4a2, Magi3, Wfdc1, Ppp4r4, Capn7, Ttyh1,
Arhgef37, Mpv17, B3gat3, Abhd14b, Poc1a, Actr3, Cs, Zfand4, Smg8, Zfp444, Washc3, Dapp1, Spatc1l, Paqr4, Jarid2, Mrps9, Eif3m, Stox1, Tmem179, Arhgef9, Zfp512, Pus3, Washc2, A930002H24Rik, Nt5dc3,
Dis3, Mtch2, Tdp1, Plxna1, Prr22, Pigs, Setd2, Elf2, Nkap, Prcp, Gm20503, Spag4, Tnks, Clasp1, Pde4dip, Rfc5, Rfesd, Tmem232, Nr2f6, Nol4l, Ubald1, Fer1l5, P2rx1, Rcan1, Pold2,
Tbc1d15, Anapc1, 1700001O22Rik, Cnpy3, Ankmy1, Aen, Dnajc9, Spata24, Rnf144b, Brd4, Dhrs13, Gm20662, Aloxe3, Glo1, Cdc14b, Pcgf1, Pierce2, Aak1, Pag1, Ribc2, Aff4, Pafah1b3, Zfp618, Ttll1, Tph2,
Ube2c, Spint2, Fibp, Snx18, Arl13b, Zfp608, Mrs2, P3h1, Ctsl, Dennd6a, Tas2r104, E4f1, Rwdd1, Spdl1, Gpbp1l1, Hspbp1, Tesmin, Mtss2, Atp6v0d1, Lrrcc1, Dhx37, Oxsm, Ube2h, Sptbn4, Sar1b,
Stard5, Mterf1a, Bag3, Ehbp1l1, Pgs1, Pmf1, Elp6, Lgr4, Fbxl5, Ptdss2, Get4, Ankrd22, Garin1a, Drap1, Clcn4, Or1j15, Ptges3l, Iqub, Adam17, Sh3rf3, Fkbp5, Spem1, Hells, Spaca6, Tnni3,
Slain2, Slc33a2, Col22a1, Tmem87b, Tprg1l, Wdr54, Bmpr2, Hps4, Esco1, Srrd, Krtap20-24, Arhgap19, Pank4, Ddrgk1, Styx, Polr3f, Upf1, Celf6, Brd10, Ccdc200, Hook2, Cbln1, Samtor, Ehmt1, Wdr45,
Dnaaf2, Edrf1, Igsf10, Armc2, Fam107b, Nudcd3, Atf6b, Emg1, Shmt2, Nde1, Arf1, Agk, Phlpp1, Donson, Brme1, Zfp953, Chd2, Vasn, Cyren, Lins1, Nelfa, Zfp143, Dnah7c, Tada1, Tmbim1,
Thumpd2, Svil, Pde1c, Sirt2, Zfp146, Gm42878, Ddx39b, Nsd3, Irak1bp1, Polrmt, Zfp646, Mfap3, Tars1, Wrap53, Btrc, Macroh2a1, Hibch, Cyb5b, Jrk, Slc25a41, Trim45, Bmi1, Pygl, Bola3, Eif5a2,
Gm17078, Pop4, Pramel12, Cep131, Rps18, Anapc2, Nbea, Chkb, Wdpcp, Ldlrad3, Otub2, Lonrf3, Zfp597, Dlgap4, Atrip, Gm10720, Fam151b, Shq1, Bbx, Gtf3c2, Atp5me, Ttll5, Dtnb, Uros, Psd3,
Baiap2l1, Letm1, Nfrkb, Limk1, Clcc1, Oard1, Smyd2, Gaa, Fam234a, Abca7, Pxmp4, Ptprr, Ppih, Serinc5, Fam89b, Rmdn3, Adck1, Lcorl, Tmem129, Ap1g1, Zmat3, Hmg20b, Son, Slc2a3, Cln5,
Garnl3, Pcdh9, Tram2, Txnrd3, Mxd4, Batf2, Arrdc5, Grb2, Sesn1, Rcor1, Vav1, Bcdin3d, Eid2, Egln3, Acaa1a, Amacr, Abhd4, Dnaaf6, Acbd4, Kdm7a, Rpl7a, Clhc1, Plekhf1, Nelfcd, Ndfip2,
Dkkl1, Ube2n, Dnajc10, Atf5, Aph1a, Borcs7, Zfp395, Arhgap33, 2410002F23Rik, Mafk, Lrrd1, Usp34, Lsm14a, Nucks1, Phxr4, Phtf2, 1700086D15Rik, Scp2, Nr1h2, Ccna2, Ralgps2, Gtf3c5, Gata4, Med4, Dpy19l1,
Inip, Ace3, Syna, Nf1, Dnai1, Lrpprc, Ncoa5, Zcchc17, Ubxn4, Slc60a2b, Pprc1, Rad54b, Gmpr2, Abracl, Ppm1g, Thoc6, Dpys, Mtg2, Glipr1l2, Pigq, Pth2r, Large2, Ahsa1, Tecpr1, Rps2,
Snx3, Tgfb3, Bphl, Epha7, Rchy1, Cmpk1, Gm37240, Ncbp2as2, AF366264, S100a2, Ap1m1, Cfap69, Gm2a, Cops8, Lbhd1, Stat5b, Lrrc34, Sh2b3, Thap12, Zfp607b, Csrnp3, Ark2n, Mrpl11, Zfp661, Isoc2a,
Specc1l, Mettl22, Pip4k2c, Extl2, Spryd4, Pltp, Polk, Tktl2, Palb2, Adcy10, Zfp111, Pten, Vapb, Gpr146, Smap2, Tex10, Rnls, Rell2, Sco2, Frem1, Ptgr2, Tmem245, Whrn, Oxsr1, Ppp1r21,
Nab2, Zfp995, Fancd2, Marchf5, Shmt1, Cep95, Hspd1, Zcrb1, Mcph1, Dars1, Spmip8, Cpsf2, Hspa1l, Agl, Arl2, Cdc50c, Gpn2, Utp6, Kras, Rps26, Tmem33, Kdm5d, Opa3, Gm13889, Pam,
Ppil1, Bscl2, Smim7, 4930503L19Rik, Tmem106b, Ankrd24, Usp16, Arpc1b, Vars1, Cenpp, Pus1, Got2, Naa12, Nup188, Rpl30, Irag1, Tmem42, Lsm5, Eci2, Smad1, Yae1d1, Fmc1, Gm10941, Vps37c, Fbxo21,
Tceanc, Capzb, Gm10912, Zfp951, Catsperg2, Kcnk1, Fkbp14, Dhx9, Nkiras1, Qtgal, Txndc9, Golt1b, Rbm42, Unc45a, Hilpda, Bud31, Hadhb, Naxe, Dph6, Pkd1, Srrm3, Vkorc1l1, Ncbp2, Adam9, Tax1bp3,
Pde5a, Fsip2, Dtwd1, Ift74, Dcph1, Exosc9, Ube2e3, Zbtb20, Arnt, Aven, Csk, Cc2d1b, Ptms, Iqgap2, Poln, Kif5b, Phf14, Mtrex, Gatd1, Tef, Hpf1, Ugdh, Nap1l1, Rev3l, Sh2b1,
Klf10, Dlg3, Eml6, Akap4, Hspbap1, Pcolce, Phf1, Rubcn, 4930404H24Rik, Nagk, Ptk2, Meiob, Thap7, Nolc1, Eaf2, Tsks, Dpysl2, Nexn, Tmbim4, Nbas, Cpap, Fbxo5, Tas1r1, Osbpl10, Psmd14,
Sf1, Mknk2, Cox6c, Inpp5d, Golim4, Ccdc184, D3Ertd751e, Nudt13, Jmjd7, Cyld, Jhy, Trmt13, Zw10, Commd2, Rai14, Sugp1, Rnf41, Gdap2, Cklf, Catspere2, Slc6a17, Rap2a, Tor1b, Tent4a, Rab40c,
Ipo13, Gpcpd1, Dnah10, Cdk7, Cndp2, Ppp1r27, Mrnip, Mageb16, Pik3r1, Smc5, Fadd, Nsun3, Cenpn, Bod1, Cyb5r1, Kiaa0895, Ftmt, Dmxl1, Edem3, Lmtk3, Strn3, Ireb2, Zfp799, Zbtb41, Slc6a21,
Mapkap1, Tmed4, Nudt4, N4bp3, Rtl5, Slc60a2c, Nek1, Scoc, Fech, Tapbp, Crk, Spindoc, Arhgef12, Gm21981, Ldb1, Mga, Nipal3, Sgsm2, Stat6, Purb, Dnajb12, Znhit3, P3r3urf, Sharpin, Timm50,
Cog7, Ncam1, Mmp1a, Hinfp, Rdm1, Cmtr1, Ifnar1, Sugct, Inhca, Ndufb3, Nup133, Calcoco1, Gnai3, Akr1c20, Lypd10, Dnajc11, Trpc1, Galns, Tsc22d2, Xbp1, Arid4a, Ccdc47, Map3k3, Abhd5, Azin1,
Magi1, Pcnx3, Arl4c, Plxna3, St3gal6, Spata31d1e, Wdr74, Zfp57, Mettl5, Tut1, Bbip1, Pon2, Cpt1c, Serbp1, Dnm3, Cenpc1, Dbt, Atxn7l1, Denr, Gm3625, Cfap298, Ptpn12, Zmynd10, Zeb1, Oscp1,
Yif1b, Tars2, Vamp8, Hspa5, Hnrnpu, Pdzd11, Smim15, Spop, Rbbp7, Pnrc1, Hdgfl1, Mrpl3, Dhrs11, Sec23ip, Atp5if1, Prss21, Tex15, Scrn2, 2610021A01Rik, Acsl6, Fos, Trit1, Tnfaip8l1, Lysmd2, Dcaf4,
Ano5, Casp12, Gm6034, Zbtb43, Dld, Ccdc61, Golga7, Abcc5, Tgs1, Usp50, Map3k9, Herc1, Myadm, Arl6ip4, Disp2, Smim33, Gm5134, Ttc16, Fam32a, Smim11, Cep192, Ap2a2, Cdr2l, Glra3, Fibcd1,
Adprh, Atmin, Mtfp1, Mlst8, Fkbp15, Cenps, Lyrm9, Blvra, Zbtb24, Ccdc160, 1110004F10Rik, Ddx1, Mfap5, Lipe, Capstert, Cdkl3, Arhgap17, Spata6, Map3k7, Slco6d1, Tnp1, Ppt2, H2ac20, Hemk2, Rint1,
Atp6v1a, Polr2h, Copb1, Aplf, Birc2, Ccdc138, Faap100, Memo1, Unc5d, Tigd2, Lonp2, Cstf3, Mocs3, Nufip1, C1d, Med31, Zic1, Alyreffm1, Ttc8, Ccdc63, Trmt1, Rec8, Abcf1, Pfn3, Ferry3,
Stard3nl, Rgs22, Ttc39a, Snx10, Cabcoco1, Skic2, Eeig2, Nudt16l1, Slc35b2, Zfp157, Borcs8, Tmem115, Tpp2, Slit2, Gm26566, Trpd52l3, Rab29, Fxr2, Bet1l, Btg2, Pgrmc1, Agtpbp1, Ntan1, Trmt10b, Tlcd1,
Polr2g, Cdk19, Slc34a2, Arglu1, Eif1a, Eri3, Mon1b, Zfand3, Prkab2, Coxfa4l3, Krr1, Gpatch2, Tex19.1, Upf3a, H2-T10, Setd7, Qdpr, Mlf1, Rab13, Marchf10, Nop16, Nars1, Sod2, Gmnn, Zbtb14,
Ahsa2, Yaf2, Lepr, Timm23, C2cd5, Cfap46, Kctd2, Dnd1, Ralgapa1, Tmem18, Asb15, Nmd3, Thop1, Melk, Mthfr, Bpnt1, Patl2, Sav1, Gng10, Caml, Col4a5, Slc35c1, Nicol1, Mcoln1, Dock3,
Sirt1, Actl7b, Bccip, Il17f, Tsga10, Gstz1, Piwil2, B9d1, Rprd2, Uchl4, Dnajc3, Ier3ip1, Rpl7, Tesk1, Coq2, Usp35, Ddx56, Zfp526, Rnf19b, Tirap, Abhd8, Ndufaf2, Rad18, Mitf, Gramd1c,
Hydin, Ccdc87, 4930447C04Rik, Oga, Rad51c, Dram1, Cdk18, Lasp1, Mul1, Abhd18, Ankrd54, Nhsl1, Lats2, Nosip, St7l, Rab6a, Mapre3, Gm10797, Mthfsl, Gne, Babam2, Abhd2, Rictor, Mvk, Mtpn,
Zfp109, Arid3b, Cpne4, Prepl, Ift140, Nras, Azi2, Gtpbp2, Apip, Hdhd5, Necab3, Slc25a29, Uqcc4, Rps21, Coq3, Hint2, Plk1, Boll, Trim17, Urb1, Cplane2, Zfp784, Rps7, Comt, Pgd,
Rb1, Npy1r, Map7d2, Tctn3, Gosr2, Rlf, Sntb2, Gm29609, Spink10, Ergic3, Spns2, Wdr44, Zfp341, Tcim, Usp33, Ttc9, Hook1, Cop1, Zfp383, Fam117b, Lin7a, Gm37389, Mrpl32, Slc38a6, Smad3,
Gm9903, Arpp19, Rrp8, Ccdc157, Spock2, Braf, S1pr5, Dnajb9, Lgmn, Ints10, Cox7a2, Ube3d, Ylpm1, 2700049A03Rik, Brpf3, Fbxw9, Stk11, Nsmce4a, Cfap77, Lpcat3, Tmem209, Fkbp1a, Alas2, Larp1b, Aldh6a1,
Gstt3, Morf4l1, Gins3, Map3k11, Fyn, Ifrd2, Csrp1, Coq8a, Tomm20, Tut7, Ublcp1, Cap1, Ccdc57, Mcts2, Gpatch1, Oat, AI987944, Dda1, Slc25a38, Ptbp2, Nrip3, Zfp46, Map3k10, A730061H03Rik, Fahd1,
Poc1b, Abraxas2, Gm3453, Ubr4, Arhgap21, Pnma1, Ctsh, Ankar, Vps37b, Septin12, Bzw1, Rbm11, Fdx1, Zfp3, Tbcd, Catsperd, Rnf144a, Srp72, Ifitm7, Stx17, Flacc1, Cep44, Uqcrh, Kdsr, Mtdh,
Rpl23, Srrt, Rtca, Acat2, Itgav, Cct8, Snu13, Gtf2h4, Phtf1, Larp4b, Snw1, Prrc2c, Ranbp6, Cript, Hmox1, Fnbp1, Zfand2b, Polr1b, Myh4, Ccdc88a, Pusl1, Tbrg1, Bcorl1, Cfap184, Wdr3,
Gspt1, Abraxas1, Slc9a5, Phf5a, Supt3, Prpf39, Rbm12b1, Kctd18, Ubl5, Elovl4, Mars2, Smap1, Selenow, Pum3, Tex261, Ankle2, Golga1, Gps2, Atf7, Fndc3c1, Scarb2, Nr1d1, Dcaf13, Rere, Slc19a2,
Atp5mk, Aopep, Timm9, Nt5dc1, Vps16, Rtl6, Pecr, Tbc1d22a, Adm, Nek4, Dock9, Ippk, Dcaf1, Chtop, Intu, Rab1a, Cox6b1, Pttg1ip2, Rps27a, Sfmbt1, Senp2, Eif3f, Lrp12, Atp5f1b, Slc25a42,
Fastkd1, S100a8, Lias, Baz2a, Srcap, Mnmip1, Nifk, Hmgb2, Rab7, Moap1, Zfp511, Ccdc137, Tardbp, Cuta, Pum1, 1700013G24Rik, Ercc8, Ppp3cb, Sh3bp2, Rgmb, Zfp942, Snx25, Cab39, Prdm2, Rfxap,
Dppa4, Il6ra, Sgk3, Akt2, Fiz1, Zc3h7a, Kcnt1, Fis1, Zfp27, Dcun1d3, Klhl25, Nfkbib, Tmem140, Bmf, Eapp, Usp20, Tpst2, Atp2a2, Btbd18, Cyth1, Atp6v1g1, Sppl2b, Scamp5, Tmem214, Cog5,
Tmbim7, Trappc11, Pskh1, Ilkap, Gm8229, Mlf2, Fam149b, Ndufs7, Bcap31, Cox5a, Btbd1, Edem2, Il34, Mmaa, Cby1, Slx9, Dnajc25, Pctp, Ptpn23, Pip5k1c, Lats1, Scyl1, Kcns2, Dmac2, Cep85,
Ddhd1, Polg, Mapda, Rufy1, Ndst4, Zfp800, Mbd6, Zfp771, Eif1, Pate2, Gatad1, Kbtbd8, Mapkapk5, Taf7l, Stard7, Snx29, Tex9, Tmem14c, Slc39a1, Sap30bp, Ap3b1, Adhfe1, Gmppb, Krt39, Cisd1,
Farsb, Ptpa, Zfp141, Fam209, Ppp1cc, Ralgapb, Mex3a, Ccdc28b, Fzd9, Dusp11, Iffo2, 1700018B08Rik, Mcm2, Suox, Cul9, Abca17, Myh9, Mgll, Pdss1, Glrx3, Dbp, Cacfd1, Zfp318, Rrp1, Rnf227,
Reep4, Tdrd5, Spint1, Zfp459, Bcl7a, Clta, Chka, Slc6a16, Sf3b4, Desi2, Zfp943, Slc41a2, Cmc2, Gucd1, Mia2, Med17, Taf7, Nsun5, Rad54l, Ppfibp1, Snrpd1, Cep135, Tmed6, Cptp, Pacrg,
Zfp628, Rpl22, Smim24, Dnajc27, Snx21, Rnaseh1, Wdr37, Trnp1, N4bp2l1, Bora, Zfp219, Oxa1l, Per2, Sec31a, Ndufs6, Wasf1, Leprot, Slc35a3, Rpl23a, Gusb, Dusp18, Ccs, Btbd7, Csnk1g3, Fundc1,
Esf1, Timm8b, Slc31a2, Dazap2, Cand1, Dctn5, Ankrd12, Rpa3, Kifc5b, Fam186a, Pnisr, Nabp2, Poli, Lnpk, Taf1, Tlcd4, Sort1, Rpusd4, Rps6ka5, Atosb, Suclg2, Adam1b, Ccdc18, Stoml2, Ppia,
Ppm1d, Tigar, Elmod2, Ropn1, Ankrd37, Ankhd1, Exoc6b, Tank, Lpp, Usp31, Acacb, Foxr1, Entpd7, Bicral, Ddx6, Txnl4b, Wdr70, Zdhhc7, Snapc4, Ccdc73, Glg1, Atp8b3, Nr6a1, Grpel1, Nbr1,
Pabir1, Gemin8, Mib1, Rps16, Spry1, Derl1, Igbp1b, Ilk, Polr2m, Lrch4, Unc5b, Cstdc2, Zfp105, Dcaf6, Barhl1, Phyhipl, Col20a1, Rrp15, Smarce1, Rpl36a, Rbm47, Rab5c, Tbpl1, Aldh1a2, Dhfr,
Mplkipl1, Nmnat1, Kank3, Fam219a, Lurap1, Ttc5, Cd48, Tbce, Cyb561a3, Etfbkmt, Zfand5, Zswim7, Chmp2a, Srp68, Nol11, Fuca2, Dnali1, Supt5, Mapk8ip3, Tspan17, Ncstn, Dhodh, Klhl8, Elmo2, Zfp706,
Dmap1, Usp18, Fignl1, Zfp212, Erc1, Coq5, Asb6, Foxj3, Rsad1, Sptan1, Ddost, H2az2, Rc3h1, Dnaja3, Tbp, Rpl35, Ciz1, Aebp2, Eif2s3y, Emc4, Cfap20dc, Gas2, Lrguk, Rbfox2, Cr1l,
Erlec1, Fubp3, Mgat5, Phka1, Atp6v1g2, Tm2d2, Eif3i, Ikzf2, Zfp473, Cacna1f, Slc30a3, Chac2, Mrps10, Tec, Gtf2h1, Gm42688, Rab33b, Heatr6, Scpep1, Ubn1, Jpt1, Itgb3bp, Drg1, Nmral1, Cpsf4,
Prelid1, Pdcl3, Scg3, Ctdspl, Pet100, Taf1a, Kdm2b, Rfx5, Rsph14, Hfm1, Med20, Pigv, Syt7, Kctd3, Zpr1, Usp53, Gak, 2900092C05Rik, Idi1, Fgfrl1, Dusp1, Nt5c1b, Bnip3l, Mars1, Usp21,
Gadd45gip1, Sec11c, Gjb1, Hyal2, App, Atp7b, Gm10642, Zup1, Def8, Impdh2, Dhrs1, Mov10l1, Mapk1ip1, Cox6a1, Thyn1, Slit3, Fam120a, Zfp189, Prorp, Bcat2, Zdhhc20, Nr2c1, Prpf19, Suclg1, Mthfs,
Pde4d, Nae1, Acyp2, Rasef, Kcnk10, Ptdss1, Kif13b, D930048N14Rik, Sars1, Prn, Adig, Klhl15, Satb2, Tmem230, Tshz2, Zmym6, Spmip6, Trim59, Actl6b, Psme4, Sprr2f, Tmem263, Rhbdd3, Ctnnb1, Pik3cd,
Dnajc5g, Gnrhr, Eif3k, Pex14, Mkrn3, Eno1, Ube2e1, Cant1, Zbed6, Kcnh2, Nup37, Zfp609, Pomt2, Rpf1, Pitpna, Mybbp1a, Tax1bp1, Tada2b, Trap1, Actr2, Zswim4, Sox6, Miip, Psmd11, Atp5mc2,
Cnot9, Peds1, Scamp4, Zfp68, Rffl, Ccdc182, Dnajc28, Eme2, Gm9776, Sgsm3, Nup42, Tbc1d9b, Utp14a, Lekr1, Med7, Lman1, Anxa1, Mtr, Rreb1, Mrpl52, Aspscr1, Nit1, Map3k20, Vps26c, Dact2,
Sbno1, Zcchc2, Znrf2, Mdh1, G3bp2, Lars2, Rbm44, Dhdds, Stag1, Elp4, Lrrc61, Slx1b, Fam222b, Spo11, Jup, Cdc6, Arl14ep, Tmem219, Ranbp17, Dap3, Dnajc6, Zc2hc1a, Spata16, Tbc1d8b, Pars2,
Ccdc172, Trmt6, Nacc1, Zfp184, Clspn, Orc4, Ids, Rps17, Dennd10, Slc35b1, Polr3b, Rgs3, Mmp17, Rbm19, Ubqln1, Snrnp48, Tbata, Ndufc2, Prrc1, Lrrc40, Ttll10, Iqank1, Pde4b, Dnttip2, Tmcc3,
Arpc4, Serpind1, Kazald1, Pask, Hook3, Uchl5, Rgs10, Junb, Togaram2, Dhx33, Huwe1, Xpo1, Tmem80, Knstrn, Caprin1, Mipep, Grsf1, Trim24, Ralb, Vgf, Rsph1, Uqcrb, Rad51ap2, Smarca5, Capza2,
Mrpl45, Stk39, Ddx24, G3bp1, Gapvd1, Spp2, Tmem190, Ddx10, Stk11ip, Ppp1r13l, Sfmbt2, Popdc3, Nagpa, Zfp574, Wrnip1, Cmtm6, Phf21a, Limd2, Mcm3, Cdca7, Tex11, Eed, Cttn, Cpsf4l, Birc3,
Pus10, Dcakd, Med1, Ramac, Prpsap2, Cfap206, Gorab, Mad2l1bp, Hyal6, Art5, Sfi1, Ccnt1, Larp1, Taf5l, Ppp1r14a, Hdhd3, Stradb, Git1, Jmjd1c, Oca2, Cytip, Ctdspl2, Ccdc85c, Ccdc66, Atp6v0a1,
Zswim6, Alas1, Kif24, Cacybp, Smcp, Ttc39d, Rhd, Bin2, Fdft1, Pigm, Rpap1, Bcas1, Chmp7, Tmem179b, Trpc7, Itgb5, Fry, Parp2, Pms2, Hk2, Hltf, Trp53i13, Mcfd2, Per1, Brat1,
Alkbh5, Arcn1, Sack1d, Slc66a1, Tanc2, Bckdk, Plekhm2, Ccdc180, Arih2, Zfpl1, Ung, Gatd3a, Bin3, Dpf2, Tjp1, Hectd3, Suv39h2, Wdr93, Dner, Ttpal, Tmpo, Tssk1b, Man1a2, Lman2, Pip5kl1,
Pop7, Txlng, Kmt5a, Klhl22, Exd2, Ppp1r36, Nipa1, Ccdc97, Syndig1, Enpp2, Ttc32, Nln, Ndufa2, Pus7, Alg6, Cdkn3, Psma4, Ap5s1, Purg, Dynlt1, Ccdc92, Eif1b, Zfp54, Or2y1, Akap8l,
Amdhd2, Fhod1, Hes1, Grwd1, Atp13a3, Atp8b5, Psmc1, Smarcc1, Ndufab1, Cald1, Sh3gl2, Zfp866, Ntm, Slc15a4, Dclre1b, Ythdc1, Rcan2, Cpne2, Rad51ap1, Lrrc18, Zfp182, Arid1a, Ghitm, Rab11fip1, Zfp91,
Siae, Kat5, Tube1, Ttc33, Kat2b, Cnot6l, Spmip2, Mocs2, Dlg2, Bcl10, Zfp598, Hmgcl, Fam171b, Upf3b, Hscb, Zfp346, Krtcap3, Pdss2, Polr1has, Slc35e2, Dbndd1, Usp30, Rbis, Spata31d1a, Iqsec1,
Asrgl1, Psmb5, Hint3, Atf2, Pinlyp, Cdc16, Hus1b, Yy1, Atg13, Arhgap18, Polr2j, Bub3, Tmco5b, Htr5a, Spdya, Tlr4, Klhdc8b, Lamc3, Kctd20, Thoc2, Nubp2, Speer4b, Cybb, Ccdc169, Lipt1,
Ivd, Ddx52, Pdp1, Zfp688, Mre11a, Cds1, Rgl2, Ankrd42, Lypd6, Ankrd27, Nsmce1, Ppp1r15b, Tcte2, Dusp2, Ddx3x, Efcab3, Ttll11, Dab2ip, Zkscan16, Etf1, Slc2a8, Pdia3, Gpat2, Tmem165, Fyb1,
Uck2, Tmem259, Mbd2, Adamts3, Cfap53, Yap1, Zfp92, Gphr, Rpl38, Akr1e1, Rundc3a, Hadha, Wdr83, Prr3, C6, Stxbp1, Galntl5, Gm10750, Zcwpw1, Ppp2r2d, Pif1, Golgb1, Ccdc126, Camsap2, Mettl1,
Sp1, Tmod2, Dnmt1, Gnb2, Copg2, Mrpl10, Speer3, Mpv17l, Ube2f, Tex48, Samd8, Susd6, Fbxl7, Itgad, Rgs19, Lmbrd2, Tm7sf3, Mrps17, Zmym4, Vkorc1, Slco6c1, Ndufa11, Map7d3, Fbxo28, Mat2a,
Mecp2, Tmem116, Rnf126, Rnf149, Fam168a, Rpl17, Marchf11, Apbb1, Dusp10, E2f8, Hexim1, Dnajb11, Pot1a, Fam221a, 4930507D05Rik, Dock2, Ppp4c, Arhgap4, Cep152, Xrcc3, Ldhc, Ndc1, Mto1, Ikzf3, Dhx36,
Tdrd6, Hspa13, Slc7a6, Alg5, Gtpbp8, Elk4, Mthfd1, Tor1aip2, D2hgdh, Kif18a, Snap23, Elavl2, Rwdd4a, Rbm12, Snrpb, Ergic1, Nprl3, Phf6, Clpx, Cep126, Kcnk5, Ppip5k2, Stx4a, Dynlrb1, Mau2,
Rprml, Psmc3, Kdm5a, Tex13b, Kif2b, Tomm22, Prickle1, Tom1l1, Ccdc71, Zfp60, BC048562, Sbds, Triqk, Med29, Gk, Bag4, Tom1, Wdr4, Sart1, Taar4, Lbr, Dnah12, Coq8b, Zfp287, Chchd4,
Odf2, Mrpl48, Brf2, Gemin5, Gpatch11, Arl1, Hectd4, Plekhb1, Gm3727, Aco1, Acad9, Dnal4, 4930524J08Rik, Vwa1, Dmxl2, Pef1, Fgfr3, Poglut1, Tex21, Tmx3, Traj28, Mthfd2, Naa20, Fbxl14, Kcnip2,
Nek2, Zkscan3, Hacd3, Trappc14, Fam120c, Ndufb6, Phactr4, Kdm4b, Lypd9, Krtap12-1, Ppie, Rnf115, Hsd17b4, Edem1, Midn, Ubap2, Nmt1, Pdcl2, Psme2, Gtse1, Rars2, Clcn6, Gls, Pced1a, St6gal1,
Dut, Chd7, Prkca, Vps18, Zdhhc21, Arrdc3, Sec61a2, Cers4, Lcp1, Ccer1, Gnaz, Metap1d, Slc46a1, Hycc2, Sqor, Amotl1, Paip2, Wdr43, Pikfyve, Slc35b3, Unc80, Pdrg1, Pa2g4, Arhgap12, Golm2,
Henmt1, Cnot7, Arhgap36, Supt6, Dst, Pold4, Mapre2, Sdf2, Pigyl, Usb1, Bltp3a, Sass6, Fam81a, Lmtk2, Eif4h, Exosc1, Spag9, Mrm2, Ipp, Agbl2, Khsrp, Wdr31, Hoxb5, Foxo6, Hsph1,
Trgv3, Ripply2, Tssk3, Klf11, Pogk, Mix23, Bax, Mbtps2, Elp1, Ift20, Tbl2, Arl16, Gm10762, Snx32, Hoxd8, Ndufb9, Shoc2, Porcn, Phf8, Sos1, Krtap20-21, Ssu72, Fam174a, Pex6, Dop1b,
Zswim2, Dgke, Spaca9, Gadd45a, Cables2, Lrrc63, Zfp354a, Lsm12, Eefsec, Dcdc2a, Acox2, Ttll9, Man2b2, Sycp2l, Casd1, Adarb1, Chic1, Taf4, Htr1a, Drc8, Hif1an, H2-K1, Rp2, Asap1, Cad,
Lyzl1, Mesd, Gins2, Nfya, Mllt10, Bmp2k, Tiam1, Ndor1, Atp2b2, Socs6, Zfp180, Il1f9, Fbxl16, Ehd1, Slc16a10, Cep70, Uba2, Slc20a1, Aldh4a1, Atg4a, Zfp940, Cct3, Tmem62, Akap9, Kifc1,
Sh2d7, Ift25, Cers6, Cyb561d2, Rab8a, Ptov1, Khdrbs1, E2f1, Efcab10, Aldh3a2, Polr3g, Arhgap20, Mrpl33, Asb11, Chpf, Mbtps1, Trappc6a, Zcchc7, Acp6, Tmem88, Zfp949, Swt1, Fnbp4, Snrpa, Slc39a14,
Traf2, Mfap1b, Chmp1a, Hgs, Spag1, Ehd3, Katnip, Ro60, Sack1e, Tcf19, Snx6, Znfx1, Fndc11, Tdrd3, Pygo2, Dnajc22, Siah2, Zdhhc14, Lztr1, Smurf2, Rnf169, Adra1b, Trat1, Arhgef7, Epo,
Ddx59, Asz1, Manbal, Hcfc1r1, Rnf182, Rnps1, Carf, Trappc3, Tubgcp2, Hap1, Rasl2-9, Amer2, Ss18, Cfap54, Tmprss12, Cetn2, Adam26a, Gata3, Cplane1, Pilrb1, Smarcc2, Gspt2, Gm16253, Ctso, Asxl2,
H2ac18, Bdnf, Pex19, Fah, Zfp937, Rpe, Nucb1, Rab36, Fkbp2, Stpg2, Nudc, Gm42791, Txndc11, Tfip11, Slc39a11, Mx2, Errfi1, Septin9, Ddx41, Rorc, Patl1, Ypel3, Slc25a33, Tsg101, Oser1,
Pigu, Hmgn3, Tpm1, Gask1a, Ccdc40, Rnf181, Mtcp1, Syne2, Ttll13, Kin, Eif6, Camk4, Ap4b1, Fntb, Cdca7l, Asnsd1, Ppan, Msh6, Gnptg, D17H6S53E, Nckap5l, Calm3, Rfx1, Or5m9b, Zfp946,
Ints4, Mark3, Slfnl1, Ubiad1, Klhl26, Urb2, Zbtb17, Spaca1, Ighmbp2, Ctns, Spag8, Lsm8, Ercc5, Tspyl1, Vmn1r29, Rps8, Dop1a, Gtf2i, Psme3ip1, Nat9, Slc29a3, Ydjc, Kpnb1, Ccl25, Nudt9,
Tmem242, Svbp, Xrn2, Taf11, Elk1, Magoh, Mmachc, Dpm3, Tyw3, Fam229a, Ms4a13, Ints14, Tdrd1, Nus1, Yes1, Tdg, Lrrc36, Zfp81, Ddias, Traj22, Snrnp40, Klhl9, Acadm, Casp8, Rnf31,
Rhoc, Cryz, Arl15, Zfp322a, Rabggta, Fem1b, Phf23, Spink8, Ppp2ca, A930033H14Rik, Inka2, Gm43552, Ptpn9, Pabpc4, Gpr35, Mzt1, Bclaf1, Eps15l1, Esr2, Fra10ac1, Hpgd, Vma22, Tbrg4, Pm20d2, Rabep2,
Zfp426, Pgpep1, Ttc19, Nfxl1, Bspry, Pou6f1, Fkbp6, Dnaaf19, Izumo3, Tsn, Iqch, Rbbp9, Spmip7, Glb1l, Pgm2l1, Ccdc43, Tm2d3, Prelid3b, Ogg1, Fam124b, Agpat3, Ppp6r3, Lrrc23, 4833439L19Rik, Mif4gd,
Aqp6, Dph2, Slc25a26, Chchd7, Fbxo38, Trmt61a, Iqck, Prok2, Syce3, Thnsl1, Ptbp1, Tia1, Gtf3c6, Pih1d1, Sptlc2, Cep128, Mrtfa, Gab1, Utp11, Ppil2, Or5ac25, Arhgap6, Tecpr2, Hs6st2, Tdrd12,
Ppil4, Trp53bp2, Wdr7, Pcyt1a, Heatr1, Stag3, Brk1, Tmem128, Zcchc10, Gnb1, Usp38, Tmem208, Plag1, Zfp566, Zfp474, Polr2f, Eif2ak4, Dctn3, Zfp687, Tmem25, Eaf1, Ubxn2b, D930020B18Rik, Elp3, Yod1,
Gm26920, Dzip3, Smim30, Bahcc1, Fbxo9, Cdc123, Cep20, Sult1d1, Copz1, Zfp235, Spag7, Pole4, Acad11, Brd1, Hivep2, Uqcc3, Hexd, C8g, Sec11a, 9530068E07Rik, Mrpl2, Daglb, Top2a, Zfp251, Qars1,
Pkn2, Opn3, Sat2, Filip1, Ugp2, Dhx15, Spc24, Nlgn2, Trappc13, Atxn7l3b, Ly6k, Parp11, Fam131a, Osgep, Tdp2, Slx4ip, Dnah1, Cracd, Chm, Ctbp1, Bacc1, Gm8113, Ddx25, Fcsk, Dctn4,
Arf3, Ccdc74a, Erfe, Prpf3, Smim20, Lamb2, Zc3h3, Synpo2l, Mtss1, Ppp1r10, Zfp623, Cnih4, Rpp38, Map2k3, Paf1, Gm5142, Tsr1, Zc3h18, Shld2, Ppp4r2, Arhgef2, Abhd11, Kremen1, Gpam, Yipf4,
Vmn2r71, Rad52, Lsm11, Svs5, Zfp804b, Mrpl22, Arap2, Crtc2, Mdh1b, Faah, Pop5, Eef1akmt2, Cpeb3, B430218F22Rik, Fam98b, Helz, Csde1, Fancd2os, Slc22a16, Qng1, Fyttd1, Kat6b, Ccdc93, Dnm2, Bcl2l13,
Krcc1, Bloc1s2, 4930579F01Rik, Glyr1, Foxp2, Map9, Mrpl18, Ighv7-3, Tepsin, Mmp14, Eepd1, Ccdc89, Igsf9b, Ccdc27, Pde6d, Mvb12a, Rac1, Got1, Snx15, Gkap1, Zfp39
